Organism: Homo sapiens
Source: Harmonizome dataset Pathway Commons Protein-Protein Interactions
Set type: interacting protein
Association: protein-protein associations from low-throughput or high-throughput protein-protein interaction data
Measurement: association by data aggregation

Genes (148):
- CPSF6 (cleavage and polyadenylation specific factor 6)
- ITPR2 (inositol 1,4,5-trisphosphate receptor type 2)
- PDPK1 (3-phosphoinositide dependent protein kinase 1)
- SHC1 (SHC adaptor protein 1)
- GNG7 (G protein subunit gamma 7)
- GNGT2 (G protein subunit gamma transducin 2)
- LAT2 (linker for activation of T cells family member 2)
- CEP43 (centrosomal protein 43)
- FGF2 (fibroblast growth factor 2)
- TEC (tec protein tyrosine kinase)
- IGHG2 (immunoglobulin heavy constant gamma 2 (G2m marker))
- IGHG1 (immunoglobulin heavy constant gamma 1 (G1m marker))
- FGFR1 (fibroblast growth factor receptor 1)
- GNG13 (G protein subunit gamma 13)
- FGF22 (fibroblast growth factor 22)
- CUX1 (cut like homeobox 1)
- GNG3 (G protein subunit gamma 3)
- GRK2 (G protein-coupled receptor kinase 2)
- FGF20 (fibroblast growth factor 20)
- FGF18 (fibroblast growth factor 18)
- FGF19 (fibroblast growth factor 19)
- PLCG2 (phospholipase C gamma 2)
- OPN1LW (opsin 1, long wave sensitive)
- RHOA (ras homolog family member A)
- FCGR3A (Fc gamma receptor IIIa)
- BCR (BCR activator of RhoGEF and GTPase)
- FGFR4 (fibroblast growth factor receptor 4)
- GAB1 (GRB2 associated binding protein 1)
- GNB4 (G protein subunit beta 4)
- CACNA1E (calcium voltage-gated channel subunit alpha1 E)
- BAIAP2 (BAR/IMD domain containing adaptor protein 2)
- GNB3 (G protein subunit beta 3)
- FGFR3 (fibroblast growth factor receptor 3)
- IGKC (immunoglobulin kappa constant)
- TRIM24 (tripartite motif containing 24)
- RAC1 (Rac family small GTPase 1)
- IKBKG (inhibitor of nuclear factor kappa B kinase regulatory subunit gamma)
- ADRA2C (adrenoceptor alpha 2C)
- ZMYM2 (zinc finger MYM-type containing 2)
- WASF3 (WASP family member 3)
- GNG12 (G protein subunit gamma 12)
- IGLC6 (immunoglobulin lambda constant 6)
- WASF2 (WASP family member 2)
- FGF4 (fibroblast growth factor 4)
- BTK (Bruton tyrosine kinase)
- GNG8 (G protein subunit gamma 8)
- VAV3 (vav guanine nucleotide exchange factor 3)
- GRK6 (G protein-coupled receptor kinase 6)
- CACNB3 (calcium voltage-gated channel auxiliary subunit beta 3)
- FGF5 (fibroblast growth factor 5)
- CACNA1D (calcium voltage-gated channel subunit alpha1 D)
- VAV1 (vav guanine nucleotide exchange factor 1)
- SYK (spleen associated tyrosine kinase)
- ITK (IL2 inducible T cell kinase)
- AKT3 (AKT serine/threonine kinase 3)
- KCNJ5 (potassium inwardly rectifying channel subfamily J member 5)
- GAB2 (GRB2 associated binding protein 2)
- CNTRL (centriolin)
- ADRA2A (adrenoceptor alpha 2A)
- GNG2 (G protein subunit gamma 2)
- CD247 (CD247 molecule)
- FGF1 (fibroblast growth factor 1)
- KCNJ6 (potassium inwardly rectifying channel subfamily J member 6)
- NME2 (NME/NM23 nucleoside diphosphate kinase 2)
- TXK (TXK tyrosine kinase)
- LAT (linker for activation of T cells)
- RHO (rhodopsin)
- WASF1 (WASP family member 1)
- FGF6 (fibroblast growth factor 6)
- OPN5 (opsin 5)
- CYFIP2 (cytoplasmic FMR1 interacting protein 2)
- GNB2 (G protein subunit beta 2)
- GRK1 (G protein-coupled receptor kinase 1)
- GNG5 (G protein subunit gamma 5)
- FGFR2 (fibroblast growth factor receptor 2)
- GNG10 (G protein subunit gamma 10)
- NAGA (alpha-N-acetylgalactosaminidase)
- ABI1 (abl interactor 1)
- GRK3 (G protein-coupled receptor kinase 3)
- CACNB2 (calcium voltage-gated channel auxiliary subunit beta 2)
- FGF17 (fibroblast growth factor 17)
- MYO18A (myosin XVIIIA)
- FGF10 (fibroblast growth factor 10)
- AKT2 (AKT serine/threonine kinase 2)
- GRB2 (growth factor receptor bound protein 2)
- IGHG3 (immunoglobulin heavy constant gamma 3 (G3m marker))
- KL (klotho)
- KLB (klotho beta)
- FGF9 (fibroblast growth factor 9)
- FCGR1A (Fc gamma receptor Ia)
- GNG4 (G protein subunit gamma 4)
- VAV2 (vav guanine nucleotide exchange factor 2)
- CD28 (CD28 molecule)
- OPN1SW (opsin 1, short wave sensitive)
- FGF16 (fibroblast growth factor 16)
- PLCG1 (phospholipase C gamma 1)
- GNB5 (G protein subunit beta 5)
- ABI2 (abl interactor 2)
- BRK1 (BRICK1 subunit of SCAR/WAVE actin nucleating complex)
- FGFR1OP2 (FGFR1 oncogene partner 2)
- FGF3 (fibroblast growth factor 3)
- KCNJ9 (potassium inwardly rectifying channel subfamily J member 9)
- CD80 (CD80 molecule)
- CACNA2D2 (calcium voltage-gated channel auxiliary subunit alpha2delta 2)
- OPN3 (opsin 3)
- FGF7 (fibroblast growth factor 7)
- GRAP2 (GRB2 related adaptor protein 2)
- CD86 (CD86 molecule)
- RAP1GAP (RAP1 GTPase activating protein)
- GPSM2 (G protein signaling modulator 2)
- FGF23 (fibroblast growth factor 23)
- GRK5 (G protein-coupled receptor kinase 5)
- CACNA1B (calcium voltage-gated channel subunit alpha1 B)
- OPN1MW (opsin 1, medium wave sensitive)
- FGF8 (fibroblast growth factor 8)
- FCGR2A (Fc gamma receptor IIa)
- FYN (FYN proto-oncogene, Src family tyrosine kinase)
- IGLC1 (immunoglobulin lambda constant 1)
- GNG11 (G protein subunit gamma 11)
- IGKV1-5 (immunoglobulin kappa variable 1-5)
- LCP2 (lymphocyte cytosolic protein 2)
- CACNA1A (calcium voltage-gated channel subunit alpha1 A)
- KCNJ3 (potassium inwardly rectifying channel subfamily J member 3)
- PDC (phosducin)
- LRRFIP1 (LRR binding FLII interacting protein 1)
- GARNL3 (GTPase activating Rap/RanGAP domain like 3)
- SOS1 (SOS Ras/Rac guanine nucleotide exchange factor 1)
- ITPR3 (inositol 1,4,5-trisphosphate receptor type 3)
- LCK (LCK proto-oncogene, Src family tyrosine kinase)
- IGLC2 (immunoglobulin lambda constant 2)
- GPSM1 (G protein signaling modulator 1)
- PLEKHB1 (pleckstrin homology domain containing B1)
- RRH (retinal pigment epithelium-derived rhodopsin homolog)
- GRK4 (G protein-coupled receptor kinase 4)
- IGLC3 (immunoglobulin lambda constant 3 (Kern-Oz+ marker))
- IGKV4-1 (immunoglobulin kappa variable 4-1)
- GRK7 (G protein-coupled receptor kinase 7)
- IGHG4 (immunoglobulin heavy constant gamma 4 (G4m marker))
- FNTA (farnesyltransferase, CAAX box, subunit alpha)
- CACNA1C (calcium voltage-gated channel subunit alpha1 C)
- ITPR1 (inositol 1,4,5-trisphosphate receptor type 1)
- RGR (retinal G protein coupled receptor)
- FNTB (farnesyltransferase, CAAX box, subunit beta)
- GNB1 (G protein subunit beta 1)
- CD3G (CD3 gamma subunit of T-cell receptor complex)
- AKT1 (AKT serine/threonine kinase 1)
- NCKAP1 (NCK associated protein 1)
- SAG (S-antigen visual arrestin)

Gene set: GNGT1
guanine nucleotide binding protein (G protein), gamma transducing activity polypeptide 1. Heterotrimeric guanine nucleotide-binding proteins (G proteins) transduce extracellular signals received by transmembrane receptors to effector proteins. Transducin is a guanine nucleotide-binding protein found specifically in rod outer segments, where it mediates activation by rhodopsin of a cyclic GTP-specific (guanosine monophosphate) phosphodiesterase. Transducin is also referred to as GMPase. GNGT1 encodes the gamma subunit of transducin (Hurley et al., 1984 [PubMed 6438626]; Scherer et al., 1996 [PubMed 8661128]).[supplied by OMIM, Mar 2008] (NCBI Entrez Gene Database, 2792)
Link: http://www.ncbi.nlm.nih.gov/gene/2792
